# abnormal chromosome oscillation at meiotic metaphase I

Organism: Schizosaccharomyces pombe
Source: PomBase single-locus phenotype annotations

A cellular process phenotype in which the oscillations of homologous chromosomes which occurs at meiotic metaphase I is reduced.

Genes whose perturbation gives this phenotype (1):
- ark1 (aurora kinase): ark1+ (wild_type, Knockdown, microscopy) PMID:33529549

Further genes annotated to more specific terms (1):
dam1

Identifier: FYPO:0008098
Synonyms: aberrant chromosome oscillation at meiotic metaphase I
Parent terms: is a abnormal homologous chromosome segregation
Child terms with annotated genes: abolished chromosome oscillation at meiotic metaphase I (1)
